Relations of Homo sapiens ZBTB1 in curated interaction databases, through Pathway Commons

ZBTB1 interacts with ACTB (BioGRID) [PMID 24657165]; AKR7A2 (IntAct/BioGRID) [PMID 31515488, 32296183]; ANOS1 (BioGRID) [PMID 33961781]; ANXA1 (BioGRID) [PMID 24657165]; AR (BioGRID) [PMID 19762545]; ARHGDIB (BioGRID) [PMID 24657165]; BCLAF1 (BioGRID) [PMID 24657165]; BLMH (BioGRID) [PMID 24657165]; BRCA1 (IntAct/BioGRID) [PMID 29656893]; CAVIN1 (IntAct/BioGRID) [PMID 28514442, 33961781]; CBFB (BioGRID) [PMID 31253590]; CCAR2 (BioGRID) [PMID 24657165]; CCDC42 (BioGRID) [PMID 24657165]; CCNF (BioGRID) [PMID 33729478]; CRNN (BioGRID) [PMID 24657165]; CUL3 (BioGRID) [PMID 35563538]; DDX1 (BioGRID) [PMID 24657165]; DSP (BioGRID) [PMID 24657165]; EGLN3 (IntAct/BioGRID) [PMID 26972000]; EIF4B (BioGRID) [PMID 24657165]; ESR1 (BioGRID) [PMID 32690611]; EWSR1 (IntAct/BioGRID) [PMID 20211142]; FAM161A (IntAct/BioGRID) [PMID 25416956, 32296183]; FANCD2 (BioGRID) [PMID 31180492]; FANCG (IntAct/BioGRID) [PMID 27107012].
ZBTB1 interacts with FLNA (BioGRID) [PMID 24657165]; GATAD2B (BioGRID) [PMID 24657165]; GPBP1L1 (IntAct/BioGRID) [PMID 28514442, 33961781]; GPR156 (IntAct/BioGRID) [PMID 28514442, 33961781]; GRAMD1B (IntAct/BioGRID) [PMID 28514442, 33961781]; H1-5 (BioGRID) [PMID 24657165]; H2AZ1 (BioGRID) [PMID 24657165]; HADHA (BioGRID) [PMID 24657165]; HDAC1 (BioGRID) [PMID 34709266]; HEMGN (BioGRID) [PMID 24740910]; HNRNPA3 (BioGRID) [PMID 24657165]; HNRNPR (BioGRID) [PMID 24657165]; HSPA1L (BioGRID) [PMID 24657165]; HSPA8 (BioGRID) [PMID 24657165]; HSPB1 (BioGRID) [PMID 24657165]; KAT5 (IntAct/BioGRID) [PMID 32296183]; KDM1A (BioGRID) [PMID 34709266]; KIF14 (BioGRID) [PMID 24657165]; KLKB1 (IntAct/BioGRID) [PMID 28514442, 33961781]; LZTR1 (IntAct/BioGRID) [PMID 20211142]; MAML3 (IntAct/BioGRID) [PMID 20211142]; MAP7 (BioGRID) [PMID 33961781]; MDC1 (IntAct/BioGRID) [PMID 29656893]; MDM2 (IntAct) [PMID 20195357]; MFAP1 (IntAct/BioGRID) [PMID 32296183].
ZBTB1 interacts with MTA2 (BioGRID) [PMID 24657165]; MTCL1 (BioGRID) [PMID 24657165]; MUCL1 (BioGRID) [PMID 24657165]; NCL (BioGRID) [PMID 24657165]; NDN (IntAct/BioGRID) [PMID 24722188, 26871637]; NEURL4 (IntAct) [PMID 29426014]; OR51B4 (BioGRID) [PMID 24657165]; PALLD (BioGRID) [PMID 33961781]; PCNA (BioGRID) [PMID 24657165]; PDE4D (BioGRID) [PMID 24657165]; PHF21A (BioGRID) [PMID 34709266]; PIH1D2 (IntAct/BioGRID) [PMID 32296183]; PIM1 (IntAct/BioGRID) [PMID 25416956]; PLK1 (BioGRID) [PMID 25659891]; PSMD2 (BioGRID) [PMID 24657165]; RBM10 (BioGRID) [PMID 24657165]; RCOR1 (BioGRID) [PMID 34709266]; RPL11 (BioGRID) [PMID 24657165]; RPL13A (BioGRID) [PMID 24657165]; RPL14 (BioGRID) [PMID 24657165]; RPL18 (BioGRID) [PMID 24657165]; RPL24 (BioGRID) [PMID 24657165]; RPL27 (BioGRID) [PMID 24657165]; RPL27A (BioGRID) [PMID 24657165]; RPL3 (BioGRID) [PMID 24657165].
ZBTB1 interacts with RPL30 (BioGRID) [PMID 24657165]; RPL34 (BioGRID) [PMID 24657165]; RPL8 (BioGRID) [PMID 24657165]; RPLP0 (BioGRID) [PMID 24657165]; RPS11 (BioGRID) [PMID 24657165]; RPS13 (BioGRID) [PMID 24657165]; RPS14 (BioGRID) [PMID 24657165]; RPS15A (BioGRID) [PMID 24657165]; RPS16 (BioGRID) [PMID 24657165]; RPS23 (BioGRID) [PMID 24657165]; RPS25 (BioGRID) [PMID 24657165]; RPS27 (BioGRID) [PMID 24657165]; RPS29 (BioGRID) [PMID 24657165]; RPS4X (BioGRID) [PMID 24657165]; RPS8 (BioGRID) [PMID 24657165]; RPS9 (BioGRID) [PMID 24657165]; RPSA (BioGRID) [PMID 24657165]; SCNM1 (IntAct/BioGRID) [PMID 32296183]; SDC4 (BioGRID) [PMID 33961781]; SF3A1 (BioGRID) [PMID 24657165]; SIRT6 (BioGRID) [PMID 34244565]; SLC25A3 (BioGRID) [PMID 24657165]; SLC25A6 (BioGRID) [PMID 24657165]; SNRPA1 (BioGRID) [PMID 24657165]; SNRPD3 (BioGRID) [PMID 24657165].
ZBTB1 interacts with SNRPN (BioGRID) [PMID 24657165]; SOX6 (IntAct/BioGRID) [PMID 35140242]; SPATA6L (IntAct/BioGRID) [PMID 26186194, 28514442]; SPRR2E (BioGRID) [PMID 24657165]; SPTAN1 (BioGRID) [PMID 24657165]; SRSF1 (BioGRID) [PMID 24657165]; SRSF7 (BioGRID) [PMID 24657165]; STK38 (BioGRID) [PMID 24657165]; SUMO2 (BioGRID) [PMID 20797634]; TESK2 (BioGRID) [PMID 24657165]; TGM3 (BioGRID) [PMID 24657165]; TRAF1 (IntAct/BioGRID) [PMID 27107012]; TREML2 (IntAct/BioGRID) [PMID 26186194, 28514442, 33961781]; TRIM28 (BioGRID) [PMID 24657165]; TRIM33 (BioGRID) [PMID 24657165]; TRIM42 (IntAct/BioGRID) [PMID 25416956]; TRIR (BioGRID) [PMID 24657165]; TUBA1B (BioGRID) [PMID 24657165]; TUBB (BioGRID) [PMID 24657165]; TUBB4B (BioGRID) [PMID 24657165]; TWNK (BioGRID) [PMID 24657165]; UBC (BioGRID) [PMID 24657165]; UBE2I (BioGRID) [PMID 20797634]; WDR77 (BioGRID) [PMID 24657165]; WIZ (BioGRID) [PMID 24657165].
ZBTB1 interacts with XPO1 (BioGRID) [PMID 26673895]; ZBTB2 (BioGRID) [PMID 24657165]; ZBTB25 (IntAct/BioGRID) [PMID 20211142, 32296183]; ZMYM2 (BioGRID) [PMID 32891193]; ZNF417 (IntAct/BioGRID) [PMID 25416956]; ZNF460 (BioGRID) [PMID 33961781]; ZNF572 (IntAct/BioGRID) [PMID 25416956]; ZNF76 (IntAct/BioGRID) [PMID 28514442, 33961781]; ZNF785 (IntAct/BioGRID) [PMID 28514442, 33961781]; ZRANB1 (BioGRID) [PMID 35944360].